Organism: Gallus gallus
Source: Gene Ontology annotations
Aspect: biological process
Evidence codes: IEA electronic annotation

Genes annotated directly: involved in, IEA (5):
- CCN3 (cellular communication network factor 3)
- UBAP2 (ubiquitin associated protein 2)
- UBAP2L (ubiquitin associated protein 2 like)
- BAP1 (BRCA1 associated protein 1)
- UBAP2L2 (ubiquitin associated protein 2 like 2)

GO term: hematopoietic stem cell homeostasis
Any biological process involved in the maintenance of the steady-state number of hematopoietic stem cells within a population of cells.
Identifier: GO:0061484
Parent terms: is a homeostasis of number of cells
